Organism: Bos taurus
Source: Gene Ontology annotations
Aspect: biological process
Evidence codes: IEA electronic annotation

Genes annotated directly (1):
- DAG1 (dystroglycan 1): involved in, IEA

GO term: nerve maturation
A developmental process, independent of morphogenetic (shape) change, that is required for a nerve to attain its fully functional state.
Identifier: GO:0021682
Parent terms: is a anatomical structure maturation; part of nerve development
